Organism: Mus musculus
Source: Gene Ontology annotations
Aspect: molecular function
Evidence codes: EXP inferred from experiment; IEA electronic annotation; ISO sequence orthology

Genes annotated directly (1):
- Nit2 (nitrilase family, member 2): enables, EXP PMID:19596042; EXP PMID:28373563; ISO; IEA

GO term: 2-oxoglutaramate amidase activity
Catalysis of the reaction: 2-oxoglutaramate + H2O = 2-oxoglutarate + NH3.
Identifier: GO:0106008
Parent terms: is a omega-amidase activity
